Organism: Bos taurus
Source: Gene Ontology annotations
Aspect: biological process
Evidence codes: IEA electronic annotation; ISS sequence or structural similarity

Genes annotated directly (3):
- PDGFA (platelet derived growth factor subunit A): involved in, ISS
- PLAU (plasminogen activator, urokinase): involved in, IEA
- SORL1 (sortilin related receptor 1): involved in, IEA

Further genes annotated to more specific terms (15):
A0AAF6ZA83, ADIPOQ, AIF1, CCL5, CORO1B, DOCK4, DOCK5, IGF1, IGFBP3, IGFBP5, MYOCD, NDRG4, NR4A3, PDGFB, PDGFRB

GO term: regulation of smooth muscle cell migration
Any process that modulates the frequency, rate or extent of smooth muscle cell migration.
Identifier: GO:0014910
Parent terms: is a regulation of cell migration
Regulates: regulates smooth muscle cell migration
Child terms with annotated genes: positive regulation of smooth muscle cell migration (9); negative regulation of smooth muscle cell migration (7); regulation of smooth muscle cell chemotaxis (2); regulation of vascular associated smooth muscle cell migration (7)
